# islet cell tumor

Organism: Rattus norvegicus
Source: Rat Genome Database disease ontology annotations
Evidence codes: IEP expression pattern; ISO sequence orthology

A pancreatic cancer that is located in the pancreatic islet cells.

Genes annotated directly (4):
- Atrx (ATRX, chromatin remodeler): disease progression, ISO PMID:24148618
- Cdk4 (cyclin-dependent kinase 4): ISO PMID:22761470
- Daxx (death-domain associated protein): disease progression, ISO PMID:21252315
- Pcsk1 (proprotein convertase subtilisin/kexin type 1): IEP PMID:7925129

Further genes annotated to more specific terms (16):
- Arid1a (AT-rich interaction domain 1A)
- Brca2 (BRCA2, DNA repair associated)
- Btc (betacellulin)
- Cdk6 (cyclin-dependent kinase 6)
- Cux1 (cut-like homeobox 1)
- Ifna1 (interferon, alpha 1)
- Igf1r (insulin-like growth factor 1 receptor)
- Men1 (menin 1)
- Met (MET proto-oncogene, receptor tyrosine kinase)
- Mgmt (O-6-methylguanine-DNA methyltransferase)
- Mtor (mechanistic target of rapamycin kinase)
- Palb2 (partner and localizer of BRCA2)
- Pgf (placental growth factor)
- Slc2a2 (solute carrier family 2 member 2)
- Sst (somatostatin)
- Sstr4 (somatostatin receptor 4)

Identifier: DOID:1799
Synonyms: endocrine pancreas cancer; islet cell neoplasm; islet cell tumour; islet of Langerhans tumor; malignant pancreatic endocrine tumor; malignant pancreatic endocrine tumour
Parent terms: is a neuroendocrine tumor; is a pancreatic cancer; is a Pancreatic Neoplasms
Child terms with annotated genes: pancreatic endocrine carcinoma (16); non-functioning pancreatic endocrine tumor (3)
